# GOBP_REGULATION_OF_TRIGLYCERIDE_CATABOLIC_PROCESS

Organism: Homo sapiens
Source: MSigDB 2026.2.Hs, GO biological process

regulation of triglyceride catabolic process

Members (14):
- ABHD5 (abhydrolase domain containing 5, lysophosphatidic acid acyltransferase)
- APOA4 (apolipoprotein A4)
- APOA5 (apolipoprotein A5)
- APOC1 (apolipoprotein C1)
- APOC2 (apolipoprotein C2)
- APOC3 (apolipoprotein C3)
- DAGLB (diacylglycerol lipase beta)
- GPLD1 (glycosylphosphatidylinositol specific phospholipase D1)
- PAK4 (p21 (RAC1) activated kinase 4)
- PLIN1 (perilipin 1)
- PLIN5 (perilipin 5)
- PNPLA2 (patatin like domain 2, triacylglycerol lipase)
- PRKACA (protein kinase cAMP-activated catalytic subunit alpha)
- SORL1 (sortilin related receptor 1)

Exact source: GO:0010896
